Transcription factor: Hey2 (hairy/enhancer-of-split related with YRPW motif 2) (part 1 of 2)
Species: Mus musculus
Database: UniBind robust binding sites
Method: ChIP-seq peaks with a well-placed motif match, within 1000 bases of a transcription start site; from most of the collection's experiments

Genes with a site, most supported first (5596):
Rrs1, Adhfe1, Snhg6, Arfgef1, A830018L16Rik, Slco5a1, Ncoa2, Lactb2, 4930444P10Rik, Stau2, Ube2w, Gm38342, Eloc, D030040B21Rik, Tmem70, Jph1, Tram2, Gm28287, Kcnq5, Sdhaf4, ENSMUSG00000102495, Fam135a, Gm37580, Ptp4a1, Dst,
Bend6, Ptpn18, ENSMUSG00000100280, Fam168b, Plekhb2, Uggt1, Arid5a, Cnnm3, Actr1b, Unc50, Coa5, Gm43213, 4930594C11Rik, Mgat4a, Mrpl30, Mitd1, Eif5b, Txndc9, Aff3, Tbc1d8, Map4k4, Il1r1, ENSMUSG00000041878, Tgfbrap1, Fhl2,
Tpp2, Ercc5, Nabp1, Gm31812, Stat1, Nab1, Mfsd6, Ormdl1, Pms1, Gm28778, Hecw2, Gtf3c3, Pgap1, Ankrd44, Sf3b1, Coq10b, ENSMUSG00000103030, Mars2, Sgo2a, Bzw1, Clk1, Ndufb3, Hycc2, Gm20257, Cflar,
Capstert, Nop58, Bmpr2, Ica1l, Cyp20a1, Nrp2, Adam23, Unc80, Acadl, Lancl1, Atic, Fn1, Apol7d, Mreg, Xrcc5, Rpl37a, Cnppd1, Retreg2, Zfand2b, Tuba4a, Dnajb2, Resp18, Dnpep, Speg, Asic4,
Obsl1, Slc4a3, Acsl3, Utp14b, Wdfy1, ENSMUSG00000104497, Rhbdd1, Col4a4, Col4a3, Nucleolin, ENSMUSG00000073627, Nmur1, Eif4e2, Efhd1, Efhd1os, Gigyf2, Ngef, Atg16l1, Dnajb3, Hjurp, 1700067G17Rik, Lrrfip1, Erfe, Ilkap, Hes6,
Per2, Asb1, Capn10, Sned1, Pask, Ppp1r7, Septin2, Hdlbp, Sept2, Bok, Thap4, Atg4b, Ing5, Bcl2, Tsn, Rnu4atac, ENSMUSG00000107722, Gm27184, Tmem185b, Ptpn4, Tmem37, Dbi, 3110009E18Rik, Steap3, Htr5b,
Nckap5, Mgat5, Ccnt2, 2900009J06Rik, Dars1, Cxcr4, Rab29, Slc60a1, Lemd1, Blacat1, Cntn2, Nfasc, Cyb5r1, Ipo9, Nav1, ENSMUSG00000054412, Csrp1, Pkp1, Kif21b, Gm15850, Gpr25, Gm26781, Camsap2, Ddx59, 9230116N13Rik,
ENSMUSG00000097113, Nek7, Zbtb41, Uchl5, Ro60, Gm29170, Tpr, Odr4, Swt1, Trmt1l, Rnf2, Niban1, 1700025G04Rik, Colgalt2, Lamc1, Rgs16, Stx6, BC034090, Gm37622, Acbd6, Lhx4, Tor1aip1, Tor1aip2, Tdrd5, ENSMUSG00000103705,
Abl2, Ralgps2, ENSMUSG00000101905, Zbtb37, Gas5, Gm26224, Kifap3, Scyl3, F5, Gm16548, Atp1b1, Tiprl, Mpzl1, Rcsd1, Pou2f1, Gm26665, Mael, Ildr2, ENSMUSG00000091393, Tada1, Uck2, ENSMUSG00000102909, Mgst3, Dusp12, Gm26620,
Mpz, Sdhc, Usp21, Dedd, Pfdn2, Nit1, Usf1, F11r, Dcaf8, Gm37950, Pigm, Igsf9, Grem2, Rgs7, Fh1, Opn3, Chml, ENSMUSG00000094820, Pld5, Gm38101, ENSMUSG00000103367, Akt3, Adss2, Desi2, Cox20,
ENSMUSG00000086350, Smyd3, Tfb2m, Cnst, Sccpdh, Ahctf1, ENSMUSG00000073486, Coq8a, Mixl1, H3f3a, H3f3aos, Tmem63a, Ephx1, Nvl, Cnih4, Cnih3, Enah, Trp53bp2, ENSMUSG00000073482, Mark1, Rab3gap2, Iars2, Gm37785, Bpnt1, ENSMUSG00000103669,
Kcnk2, ENSMUSG00000104507, Cenpf, Ptpn14, Smyd2, Rps6kc1, Flvcr1, ENSMUSG00000097845, Tatdn3, Nsl1, Nenf, Pacc1, Ints7, Dtl, Lpgat1, Rcor3, A730013G03Rik, Sertad4, Gm15867, A130010J15Rik, G0s2, ENSMUSG00000099208, Ppp1r14c, Mthfd1l, Rmnd1,
Dcph1, Mtrf1l, Ppil4, Ginm1, Sash1, Samd5, Fbxo30, ENSMUSG00000097007, Epm2a, Aig1, Txlnb, Gm20655, Abracl, Ect2l, Il20ra, Pex7, Ahi1, Sgk1, E030030I06Rik, Raet1e, H60b, Eya4, Rps12, Gm23130, Slc18b1,
Ccn2, Ptprk, Rnf146, Gm30698, Rspo3, Gm48159, Cenpw, Ncoa7, Hddc2, Tpd52l1, Nkain2, Hdac2, Rev3l, Traf3ip2os1, Amd1, Cdk19, ENSMUSG00000038491, Smpd2, Ppil6, Cd164, Cep57l1, Sesn1, Nr2e1, Ostm1, Scml4,
ENSMUSG00000111293, Sobp, 9030612E09Rik, Pdss2, Cd24a, Prep, Grik2, Gopc, Gm47580, Man1a, Gm16998, Tbc1d32, Hsf2, 4930467K11Rik, Duxf3, Duxf4, Ranbp2, P4ha1, Ddit4, Anapc16, Ascc1, Chst3, Psap, Gm36750, Adamts14,
Tysnd1, Aifm2, Macroh2a2, Supv3l1, 4930507D05Rik, Ddx21, Gm47257, Ddx50, Dna2, Hnrnph3, Pbld2, Atoh7, Lrrtm3, Nrbf2, Slc16a9, Fam13c, Cisd1, Ipmk, Rab36, Bcr, Specc1l, Snrpd3, Gucd1, Derl3, Smarcb1,
Vpreb3, Zfp280b, Mcm3ap, Ybey, Lss, Pofut2, Gm10941, Adarb1, Trpm2, Cfap410, Aire, Trappc10, Agpat3, ENSMUSG00000112641, Cstb, Pdxk, Syde1, ENSMUSG00000112021, C2cd4c, Bsg, Gm25794, Plppr3, Grin3b, Gpx4, Sbno2,
Cbarp, Atp5f1d, Midn, Cirbp, Fam174c, Ndufs7, Gamt, Dazap1, ENSMUSG00000084658, Mex3d, Mbd3, Tcf3, Klf16, Csnk1g2, Btbd2, Mknk2, Sf3a2, Plekhj1, Oaz1, Sppl2b, Lsm7, Tmprss9, Timm13, ENSMUSG00000083808, Sgta,
Thop1, Zbtb7a, Eef2, Dapk3, Matk, Apba3, Mrpl54, Pip5k1c, Cactin, Hmg20b, Mfsd12, Fzr1, Dohh, Gm16104, Nfic, Tle2, Gm15917, Sirt6, Uqcc6, Txnrd1, Gm38560, Eid3, Slc41a2, Nopchap1, 1500009L16Rik,
Polr3b, ENSMUSG00000097309, Ric8b, Mterf2, Pwp1, Prdm4, Rtcb, Timp3, Syn3, Hsp90b1, ENSMUSG00000092686, Ttc41, Gm16270, Gm16280, 1700113H08Rik, Ascl1, Washc3, Sycp3, Utp20, Anks1b, Ikbip, Apaf1, Tmpo, Snrpf, 4933408J17Rik,
Fgd6, Vezt, Gm49628, Ndufa12, Cradd, Socs2, Eea1, Btg1, Poc1b, Cep290, Tmtc3, Rlig1, Slc6a15, Nap1l1, Phlda1, Gm28592, Tmem19, Lgr5, Cnot2, Gm31593, Cct2, Slc35e3, Nup107, Tmbim4, Gm15910,
Msrb3, ENSMUSG00000086522, Wif1, Tbk1, Kics2, Srgap1, Avpr1a, Tsfm, Mettl1, Eef1akmt3, B4galnt1, Pip4k2c, Nxph4, Nab2, ENSMUSG00000040195, ENSMUSG00000087163, Naca, Ptges3, Atp5f1b, Snord59a, ENSMUSG00000111947, Rbms2, Gls2, Il23a, Pan2,
Smarcc2, Mir8105, Myl6b, Pa2g4, Suox, Cdk2, Gdf11, Sfi1, Eif4enif1, Patz1, 4921536K21Rik, Dusp18, Sec14l4, Gm11956, Lif, Mtmr3, Nf2, Nefh, Xbp1, Ccdc117, Mrps24, Urgcp, Ube2d-ps, Dbnl, Ykt6,
Camk2b, Ogdh, Zmiz2, H2az2, Ccm2, Gm24000, Tbrg4, Adcy1, Igfbp1, Fignl1, Grb10, Fbxo48, Eldr, Ppp3r1, Pno1, Dnaaf10, Actr2, Cep68, Ugp2, Gm12043, Tmem17, Fam161a, Rel, Mir6372, ENSMUSG00000032985,
Ccdc85a, Rps27a, Clhc1, Rtn4, Fem1al, Eml6, Sptbn1, Nsg2, Rhbdf1, Nprl3, Stk10, Fbxw11, Kcnip1, Rars1, Wwc1, Mat2b, Nudcd2, Hmmr, Gabra1, Pttg1, Pwwp2a, Ublcp1, Lsm11, Nipal4, Ifi47,
ENSMUSG00000082116, Mgat1, Gfpt2, Rasgef1c, Tbc1d9b, Gm26542, Canx, Adamts2, ENSMUSG00000085564, Grm6, Zfp2, Clk4, Msantd5l, Col23a1, N4bp3, D930048N14Rik, Trappc2b, Ube2b, Gm12204, Vdac1, 9530068E07Rik, Fstl4, Aff4, Uqcrq, Rad50,
Slc22a5, Slc22a21, P4ha2, Acsl6, Hint1, Tnip1, Anxa6, Ccdc69, Atox1, G3bp1, Mfap3, Fam114a2, Larp1, Cnot8, Zfp692, Zfp672, ENSMUSG00000087347, Wnt3a, Wnt9a, Snap47, Jmjd4, Cops3, Nt5m, Med9, Med9os,
Pemt, Gid4, Atpaf2, Alkbh5, Llgl1, Flii, Mief2, Mir5100, Top3a, Smcr8, Shmt1, Dhrs7b, Tmem11, Natd1, Aldh3a2, Slc47a2, B9d1, ENSMUSG00000060808, Epn2, Zswim7, Ttc19, Ubb, ENSMUSG00000087120, Lrrc75a, Mmgt2,
Trim16, Hs3st3b1, Arhgap44, Shisa6, Adprm, Sco1, Ntn1, Arhgef15, Slc25a35, Ctc1, Aurkb, Per1, 9130213A22Rik, Cntrob, Trappc1, Kcnab3os, Cyb5d1, Naa38, Sox15, Mpdu1, Mir1934, Eif4a1, Senp3, Tnfsf13os, Tnfsfm13,
Tnfsf12, Zbtb4, Nlgn2, Tmem256, Eif5a, Slc2a4, Ctdnep1, Elp5, ENSMUSG00000105100, Acadvl, Slc16a11, Bacc1, Arrb2, Tm4sf5, Mink1, Slc25a11, Rnf167, Pfn1, Camta2, C1qbp, Dhx33, Pitpnm3, Ube2g1, Camkk1, 4732414G09Rik,
Haspin, P2rx5, Ctns, Shpk, Rap1gap2, Mettl16, Sgsm2, Tsr1, Srr, Smg6, Mir132, Mir212, Rpa1, Smyd4, Wdr81, Mir22hg, Slc43a2, ENSMUSG00000109715, Pitpna, Myo1c, Rflnb, Dbil5, Gemin4, Nxn, Timm22,
Abr, Ssh2, Coro6, Ankrd13b, Trp53i13, Abhd15, Taok1, Sez6, Phf12, Dhrs13, Dhrs13os, Tlcd1, Mir7653, Bltp2, Sarm1, Lyrm9, Ksr1, Rab11fip4, Suz12, Atad5, Rhot1, Cct6b, Zfp830, Pex12, Dusp14,
Tada2a, Aatf, Mrm1, Dhrs11, 4930502E09Rik, Myo19, Pigw, Rpl13-ps1, Usp32, Ppm1d, Mir5110, Rnft1, Tubd1, Rps6kb1, Cltc, Dhx40, Ypel2, Gdpd1, Gm11479, Trim37, Gm11491, Ppm1e, Rad51c, Tex14, ENSMUSG00000098943,
ENSMUSG00000105025, ENSMUSG00000099291, ENSMUSG00000104856, ENSMUSG00000098641, ENSMUSG00000104896, ENSMUSG00000098925, ENSMUSG00000105115, Mtmr4, Supt4a, Srsf1, Gm11508, Msi2, C030037D09Rik, Coil, Trim25, Mmd, Hlf, Tom1l1, Nme2, Spag9, Luc7l3, Ankrd40, Xylt2, Gm11542, ENSMUSG00000089404,
Ppp1r9b, Samd14, Pdk2, Dlx4, Kat7, Gm11520, Slc35b1, Gm29477, Spop, Atp5mc1, Skap1, ENSMUSG00000075586, Scrn2, Mrpl10, Lrrc46, Tbx21, Tbkbp1, ENSMUSG00000047988, Pcgf2, Spmap1, Lasp1, Cacnb1, Gm11629, Rpl19, Med1,
Ppp1r1b, Erbb2, Mien1, Gm12352, Ikzf3, Zpbp2, Nr1d1, Gm12359, Casc3, Rara, Gjd3, Igfbp4, Hap1, P3h4, Klhl10, Nt5c3b, Acly, Odad4, Cnp, Kat2a, Stat5b, Stat5a, Coasy, Retreg3, Tubg1,
Plekhh3, Ezh1, Ramp2, Vps25, Aarsd1, Rundc1, Gm27029, Ptges3l, Vat1, Etv4, Dusp3, Cfap97d1, Tmem101, Lsm12, Hdac5, Mir8101, Gm11627, Fzd2, ENSMUSG00000076129, Psmb5-ps, Meioc, Adam11, Plcd3, Acbd4, Arhgap27,
Wnt3, Nsf, ENSMUSG00000082706, Itgb3, LOC115487808, Ace, Strada, Ddx42, Ccdc47, Ern1, Tex2, Bptf, Pitpnc1, Helz, ENSMUSG00000059706, Cacng5, Gna13, Gm11696, Amz2, Fam20a, Slc39a11, Mtnap1, Vcf1, Cpsf4l, Rab37,
Nat9, Slc38a12, Otop2, Hid1, Mrpl58, Kctd2, Atp5pd, Mir3968, ENSMUSG00000085651, Nt5c, Gga3, Mrps7, Mif4gd, Slc25a19, Itgb4, Unk, Unc13d, Wbp2, Acox1, Ten1, Evpl, Rnf157, Prpsap1, Sphk1, Sphkos,
Cygb, Prcd, Jmjd6, Mettl23, Srsf2, Snhg20, ENSMUSG00000088529, Mir6516, Sec14l1, Tha1, Pgs1, Cyth1, Usp36, Rbfox3, Cbx2, Gm11752, Eif4a3, Endov, A930037H05Rik, Baiap2, Gm11767, Mir338, Mir3065, ENSMUSG00000093075, Cep131,
Fscn2, Oxld1, Ccdc137, Hgs, Arl16, Mrpl12, Slc25a10, ENSMUSG00000086929, Mcrip1, Arhgdia, ENSMUSG00000102881, Alyref, Anapc11, Pcyt2, Sirt7, Mir6936, Myadml2, Myadml2os, Aspscr1, Gps1, Rfng, Gm28192, Tex19.2, Tex19.1, Ogfod3,
Hexd, Narf, Foxk2, Wdr45b, Fn3k, Gm26520, Asxl2, 1110002L01Rik, Dtnb, Efr3b, Adcy3, Cenpo, Ptrhd1, Klhl29, Ldah, ENSMUSG00000112694, Rhob, Pum2, Sdc1, ENSMUSG00000096940, Kcns3, 4930511A02Rik, Nbas, ENSMUSG00000113188, Lpin1,
Ntsr2, Greb1, E2f6, Kcnf1, Atp6v1c2, Gm49326, Gm49330, Gm9229, Gm49370, Gm40847, Gm48525, ENSMUSG00000113570, ENSMUSG00000093908, Gm48667, Gm49697, 1700030C10Rik, Asap2, Cpsf3, ENSMUSG00000062352, 2410018L13Rik, Gm48046, Gm47385, Gm47437, Grhl1, Cys1,
Rnf144a, Mir6538, Adi1, Myt1l, Sntg2, Alkal2, Sh3yl1, Acp1, Prkar2b, Nampt, Sypl1, 4933406C10Rik, Atxn7l1, F730043M19Rik, Snx13, Bzw2, Ankmy2, Crppa, ENSMUSG00000091007, Nrcam, Stxbp6, Coch, Strn3, Ap4s1, Nubpl,
ENSMUSG00000064663, 1700031P21Rik, Sptssa, Snx6, Cfl2, ENSMUSG00000113209, Baz1a, Psma6, Nfkbia, ENSMUSG00000112348, Insm2, Ttc6, Sec23a, Gemin2, Fkbp3, Fancm, Gm47870, Wdr20rt, Rps29, ENSMUSG00000099021, ENSMUSG00000105788, ENSMUSG00000106279, Lrr1, Mgat2, Rpl36al,
Dnaaf2, 9330151L19Rik, Gm49383, Klhdc1, Klhdc2, ENSMUSG00000099250, ENSMUSG00000105145, ENSMUSG00000105398, Arf6, ENSMUSG00000052673, Nin, Trim9, ENSMUSG00000112945, Frmd6, ENSMUSG00000113900, Arid4a, 3110056K07Rik, Timm9, 2700049A03Rik, Gpr135, Six6, Mnat1, Hif1a, Syt16, Sertad4b-ps,
Ppp2r5e, Mthfd1, Gm47525, Zbtb1, Zbtb25, Hspa2, 4930426I24Rik, Plekhg3, Mir5135, Sptb, Max, Fut8, ENSMUSG00000112150, Gphn, Gm48226, Pals1, Atp6v1d, Eif2s1, Tmem229b, ENSMUSG00000097729, Actn1, Gm47766, Gm30025, Dcaf5, Galnt16,
ENSMUSG00000097801, ENSMUSG00000044062, Plekhd1, Srsf5, ENSMUSG00000112880, Smoc1, Ttc9, Map3k9, ENSMUSG00000113303, Sipa1l1, Gm48242, Rgs6, Dpf3, Dcaf4, Acot2, Acot1, Acot4, ENSMUSG00000113475, Acot3, Gm40474, Acot5, Acot6, Entpd5, Bbof1, Rnf113a2,
Syndig1l, Rps6kl1, Pgf, Esrrb, Vash1, Cipc, Zdhhc22, Sptlc2, Slirp, ENSMUSG00000079036, Flrt2, Galc, Gm47439, Kcnk10, Ptpn21, Zc3h14, Foxn3, Efcab11, Tdp1, Gm10433, Gm48296, Rps6ka5, Ccdc88c, Atxn3, Slc24a4,
Gm16339, Golga5, Chga, Lyset, Moap1, Ubr7, Gon7, Gm28051, Otub2, Ddx24, ENSMUSG00000083861, Bcl11b, Ccnk, Setd3, Ccdc85c, Wars1, Wdr25, Hsp90aa1, Wdr20, Rcor1, Traf3, Trmt61a, Coa8, Bag5, Gm15996,
Zfyve21, Xrcc3, Adss1, Siva1, Akt1, Zbtb42, Cep170b, Clba1, Jag2, ENSMUSG00000097476, Crip2, Vipr2, Rapgef5, Dnah11, Sp4, D230030E09Rik, Gdi2, Net1, Larp4b, Dip2c, Zmynd11, Chrm3, Lgals8, Edaradd, Ero1b,
Gpr137b-ps, Gpr137b, Gng4, AW209491, Cdk13, Yae1d1, H4c11, H2ac15, H2bc15, ENSMUSG00000105580, H4c9, H2ac10, ENSMUSG00000105109, H3c8, H3c7, H3c6, H4c4, H3c3, H2bc3, H2ac5-ps, ENSMUSG00000106595, H1f1, Gm11344, Acot13, Tdp2,
Mrs2, Dcdc2a, Nrsn1, A330102I10Rik, Uqcrfs1, Exoc2, ENSMUSG00000056257, ENSMUSG00000098266, Bphl, Gm15908, Cdyl, Fars2, Lyrm4, Eef1e1, Slc35b3, ENSMUSG00000096932, Pak1ip1, A730081D07Rik, Nedd9, Gm26877, Phactr1, Tbc1d7, Dtnbp1, 5033430I15Rik, Atxn1,
Cap2, ENSMUSG00000114752, Gm47523, Fam8a1, Nup153, Gm24620, Kif13a, Nhlrc1, Dek, ENSMUSG00000114681, Phf2, ENSMUSG00000086889, Fam120a, Susd3, Bicd2, Cenpp, Nol8, ENSMUSG00000091383, ENSMUSG00000106200, Shc3, Cks2, Secisbp2, Gadd45g, Syk, Auh,
Thoc3, Simc1, 4833439L19Rik, Arl10, Higd2a, Nop16, Faf2, Rnf44, Rab24, Mxd3, Grk6, Dbn1, Pdlim7, Ddx41, ENSMUSG00000114633, Tmed9, Caml, B230219D22Rik, Macroh2a1, Smad5, ENSMUSG00000098328, ENSMUSG00000098614, ENSMUSG00000098732, Spock1, Ubqln1,
Gkap1, Mir6369, Ercc6l2, Cdc14b, Prxl2c, Ctsl, Zfp874b, Zfp729a, ENSMUSG00000114923, Fastkd3, Mtrr, Tent4a, Ndufs6, Mrpl36, Tert, Slc12a7, Tppp, Gm15912, Cep72, Slc9a3, Pdcd6, Sdha, Ccdc127, Cast, Ell2,
ENSMUSG00000114125, Rhobtb3, Mctp1, Slf1, 2210408I21Rik, Arb2a, 9330111N05Rik, Gm4211, Gm49375, Tmem161b, A230107N01Rik, Ccnh, ENSMUSG00000089940, Vcan, Rps23, Ssbp2, Msh3, Dhfr, Ankrd34b, Homer1, Dmgdh, Bhmt2, Scamp1, Ap3b1, Gm9776,
Pde8b, Iqgap2, Sv2c, ENSMUSG00000100475, Gcnt4, Fam169a, Plp2rt, Enc1, Ankra2, Utp15, Tnpo1, Ptcd2, Mrps27, Map1b, Gm26559, Bdp1, Serf1, ENSMUSG00000097022, Ocln, Marveld2, Rad17, ENSMUSG00000052293, ENSMUSG00000078941, Cdk7, Gm54655,
Mast4, Nln, Sgtb, Trappc13, Trim23, Shld3, Cwc27, Srek1ip1, ENSMUSG00000042590, Kif2a, 3830408C21Rik, Zswim6, Ercc8, Ndufaf2, Depdc1b, ENSMUSG00000090358, Gpbp1, Ankrd55, Il6st, Ddx4, Ccno, Mcidas, Mir449c, Cdc20b, Hspb3,
Arl15, Ndufs4, Isl1, Parp8, Fgf10, Gm47335, Pxk, Fhit, ENSMUSG00000089785, Cadps, Il3ra, Lrrc3b, B230110C06Rik, Oxsm, Gm47794, Nr1d2, Rpl15, Nkiras1, Ube2e2, Saysd1, Kcnk5, Ecd, Fam149b, Anxa7, Sec24c,
Pofut4, Chchd1, ENSMUSG00000097577, Ndst2, Plau, Kat6b, A430057M04Rik, Comtd1, Polr3a, Gm2178, Slmap, Dennd6a, Arf4, ENSMUSG00000090861, Hesx1, Erc2, Wnt5a, Cacna1d, Dcp1a, Tkt, Stimate, Nek4, Pbrm1, Gnl3, Nt5dc2,
Nisch, ENSMUSG00000115311, Capn7, Eaf1, Mettl6, Hacl1, Btd, Gm49387, ENSMUSG00000097794, Slc18a3, Drgx, Mapk8, Syt15, Nrg3, Dydc1, Txndc16, Gpr137c, Ero1a, Styx, Gnpnat1, Ddhd1, Mir5131, Cnih1, Gm48933, Wdhd1,
Socs4, Gm49150, Lgals3, Fbxo34, ENSMUSG00000021846, Otx2, Ap5m1, Exoc5, Slc35f4, Ttc5, Pip4p1, Ndrg2, Zfp219, Gm49086, Supt16, ENSMUSG00000097533, Tox4, Rab2b, Dad1, Abhd4, Mrpl52, Acin1, 1700123O20Rik, Ppp1r3e, Efs,
Ap1g2, Jph4, Carmil3, Dcaf11, ENSMUSG00000053588, Rnf31, Psme2, Ipo4, Rabggta, Ltb4r2, Ripk3, Mphosph8, Btf3-ps18, Gm16973, Zmym5, 2410022M11Rik, Cryl1, Il17d, Sap18, Mir3077, Ska3, Mrpl57, Micu2, ENSMUSG00000097303, Cab39l,
Setdb2, Shisa2, Amer2, Mipep, Mipepos, Tnfrsf19, ENSMUSG00000115627, Spryd7, Trim13, Fam124a, Wdfy2, Mir8098, Fdft1, Neil2, ENSMUSG00000090374, Xkr6, ENSMUSG00000087652, Kif13b, Fzd3, Zfp395, Gm48449, Esco2, Ccdc25, Ptk2b, Dpysl2,
Gm5464, Gm19216, Nefm, ENSMUSG00000114446, Ppp3cc, Slc39a14, Polr3d, Mir320, Lgi3, Dmtn, Xpo7, Rcbtb2, Rb1, Cog3, Gpalpp1, Nufip1, Tsc22d1, Dgkh, Wbp4, Elf1, Diaph3, Tdrd3, Bora, Mzt1, Tbc1d4,
Uchl3, Lmo7, ENSMUSG00000053821, Mir5130, Kctd12, Cln5, Mycbp2, Rbm26, Ndfip2, Trim52, Gpc6, Gpr180, ENSMUSG00000097903, Ipo5, Farp1, Clybl, Ggact, 4930594M22Rik, Tmtc4, Nalcn, Fbxo4, Oxct1, ENSMUSG00000087221, Ptger4, Gdnf,
Cplane1, Slc1a3, Nadk2, Npr3, Sub1, Zfr, Mtmr12, Drosha, 6030458C11Rik, Cdh6, Myo10, Otulinl, Trio, Ctnnd2, Dap, Ankrd33b, Sema5a, Snhg18, Cpq, Nipal2, Vps13b, Spag1, Snx31, Pabpc1, Ubr5,
Gm49312, Azin1, Gm49077, ENSMUSG00000115070, Zfpm2, Ebag9, Sybu, Rad21, Aard, Med30, Ext1, Mtbp, Mrpl13, Has2os, Derl1, Zhx1, Gm29394, Atad2, Ntaq1, Fbxo32, Gm15943, Tmem65, Ndufb9, Tatdn1, Mtss1,
Washc5, Nsmce2, Myc, Asap1, Kcnq3, Gm27242, Zfat, Trappc9, Ptk2, Gm49066, Ptp4a3, Them6, Top1mt, Eef1d, Tigd5, Ccdc166, Puf60, Plec, Grina, Sharpin, Maf1, Hgh1, Mroh1, Scx, Dgat1,
Scrt1, Cpsf1, Tonsl, Gpt, Lrrc14, Recql4, Lrrc24, Zfp251, Zfp7, Gm49527, Zfp647, Rbfox2, Foxred2, Tst, Mpst, Cdc42ep1, Gga1, ENSMUSG00000084864, Pdxp, Triobp, H1f0, Gm49544, Gcat, Ankrd54, Eif3l,
Micall1, Maff, Tmem184b, Cbx6, Npcd, Apobec3, Rpl3, ENSMUSG00000105167, Syngr1, Mgat3, Rps19bp1, Cacna1i, Tnrc6b, Gm49512, Rbx1, Rangap1, Tef, Polr3h, Csdc2, Pmm1, ENSMUSG00000116157, Xrcc6, Desi1, Snu13, Shisa8,
Wbp2nl, Smdt1, Naga, Gm20324, Tcf20, Poldip3, Rnu12, ENSMUSG00000075511, Mcat, Ttll12, Parvb, Prr5, Phf21b, Siral2, Ppara, Cdpf1, Pkdrej, Trmu, Gm49548, Cerk, ENSMUSG00000086424, Zbed4, Creld2, Alg12, Pim3,
Ttll8, Selenoo, Hdac10, Mapk11, Plxnb2, Dennd6b, Ppp6r2, Cimap1b, Chkb, ENSMUSG00000079242, Gm44502, C230037L18Rik, Shank3, ENSMUSG00000086602, Cntn1, Pdzrn4, Yaf2, Zcrb1, Pphln1, Gm49173, Arid2, Slc38a1, Slc38a2, Gm38144, Pced1b,
Amigo2, Hdac7, Tmem106c, Pfkm, Asb8, Or11m3, Cacnb3, Wnt1, Ddn, ENSMUSG00000097414, Gm49437, ENSMUSG00000116506, Rhebl1, Lmbr1l, Tuba1b, ENSMUSG00000116223, 4930578M01Rik, Prph, Mcrs1, 1700120C14Rik, Prpf40b, Racgap1, Asic1, Cers5, Slc11a2,
Gm5475, Letmd1, ENSMUSG00000097827, Galnt6, Atg101, Krt18, Rarg, Espl1, Gm49479, Sp7, Sp1, ENSMUSG00000052414, Atf7, Atp5mc2, Mir688, Cbx5, Hnrnpa1, Pde1b, Zfp174, ENSMUSG00000005983, Ift38, ENSMUSG00000103481, ENSMUSG00000085048, Trap1, Pam16,
Dnaja3, Nmral1, Hmox2, Cdip1, Ubald1, Mgrn1, Anks3, Dnaaf8, Glyr1, Ubn1, Ppl, Alg1, ENSMUSG00000008658, Pmm2, Tmem186, Carhsp1, Usp7, Emp2, Tekt5, ENSMUSG00000076258, Zc3h7a, Rsl1d1, 2610020C07Rik, Gspt1, Mir1945,
Snx29, Cpped1, Ercc4, Parn, Mpv17l, Pdxdc1, Nde1, Marf1, Prkdc, Mcm4, Cebpd, Yars2, Dnm1l, Mapk1, Ypel1, 2610318N02Rik, Mir130b, Mir301b, Sdf2l1, Ccdc116, Ydjc, Tmem191, ENSMUSG00000088993, Gsc2, Dgcr6,
Prodh, Ranbp1, Trmt2a, Tango2, Arvcf, ENSMUSG00000087556, Comt, Txnrd2, Gp1bb, Septin5, Gm49601, Cldn5, Yeats2, Map6d1, ENSMUSG00000116913, Eif2b5, Abcf3, Gm15760, Vwa5b2, Gm49748, Psmd2, Vps8, Map3k13, 1300002E11Rik, Dgkg,
Dnajb11, Tbccd1, Eif4a2, Bcl6, Gm37419, Plaat1, Fam43a, Dlg1, Nrros, Tfrc, Tnk2, Fyttd1, Rubcn, Iqcg, Rpl35a, Zfp148, 1700007L15Rik, Kalrn, Hacd2, ENSMUSG00000116840, Sec22a, Pdia5, Slc49a4, Hspbap1, Parp14,
Parp9, Dtx3l, Fam162a, Mix23, Ndufb4, Gpr156, Cox17, ENSMUSG00000095464, Pla1a, Adprh, ENSMUSG00000097576, Timmdc1, Tmem39a, 4932412D23Rik, Naa50, Atp6v1a, Boc, Mir3081, Abhd10, Cip2a, Dzip3, Cd47, Bbx, Nfkbiz, Tfg,
Filip1l, Arl6, 4930547E14Rik, Pros1, Htr1f, Vgll3, Usp25, Cxadr, App, Cct8, B130034C11Rik, Scaf4, Urb1, Eva1c, Tmem50b, Son, Gart, Cryzl1, Itsn1, Atp5po, ENSMUSG00000087190, Mrps6, Slc5a3, Gm49711, Rcan1,
Runx1, Gm49961, Setd4, Cbr3, Gm49619, Ripply3, Pigp, Ttc3, Kcnj6, Brwd1, ENSMUSG00000117289, Hmgn1, Lca5l, C2cd2, Scaf8, Gm21926, Arid1b, Synj2, Tmem181a, Dynlt1a, Dynlt1f, Rnaset2a, Gm49673, Igf2r, Acat3,
Wtap, Sod2, Tcte2, Afdn, Gm49936, Wdr27, 1600012H06Rik, Fam120b, Riok2, Gm53028, Zfp53, Tnfrsf12a, Paqr4, Kremen2, Pdpk1, Tbc1d24, Abca3, Abca17, Pgp, Mlst8, Tsc2, Nthl1, Zfp598, Noxo1, Gfer,
Rps2, Snora64, Snora78, ENSMUSG00000090101, Cramp1, Ift140, Uqcc4, Tsr3, Gnptg, Ube2i, Cacna1h, Gng13, Ciao3, Metrn, Fbxl16, Stub1, Rhbdl1, Rhot2, Wdr90, Mcrip2, Mettl26, Rab11fip3, Axin1, Arhgdig, Luc7l,
Neurl1b, Dusp1, Ergic1, Kifc5b, Itpr3, Uqcc2, Snrpc, Bltp3a, Taf11, Anks1, Tcp11, Gm50238, Zfp523, ENSMUSG00000117171, Fance, Mapk14, Kctd20, ENSMUSG00000117080, ENSMUSG00000117050, BC004004, Zfand3, Gm50019, Pde9a, Pknox1, ENSMUSG00000093323,
Gm50455, Cbs, U2af1, ENSMUSG00000097305, Akap8, Wiz, A530088E08Rik, Zfp871, ENSMUSG00000091968, Morc2b, Adamts10, Zfp414, Hnrnpm, Ndufa7, Rps28, Kifc1, Daxx, BC051226, Zbtb22, Pfdn6, Wdr46, B3galt4, H2-K1, Ring1, Mir219a-1,
Gm26940, Mir219c, Hsd17b8, Slc39a7, Rxrb, Gm20427, H2-DMa, Dxo, Whr1, Nelfe, Skic2, C2, Ehmt2, Slc44a4, Neu1, Gm20481, Lsm2, ENSMUSG00000073415, Ddah2, Abhd16a, D17H6S53E, Gm20522, Bag6, Prrc2a, Gm17705,
Atp6v1g2, Nfkbil1, Ddx39b, Gm22589, H2-D1, H2-Q2, H2-Q4, ENSMUSG00000079505, H2-Q6, H2-Q7, H2-Q10, Gm52987, Cchcr1, Tcf19, Ddr1, Tubb5, Nrm, 2310061I04Rik, Gm16279, Mrps18b, Ppp1r10, Gnl1, Prr3, H2-T23, H2-T13,
ENSMUSG00000073405, BC023719, H2-M5, ENSMUSG00000118642, Cenpq, Mmut, Rcan2, Enpp5, Supt3, Slc35b2, Hsp90ab1, Slc29a1, Gm16172, Mrpl14, Tmem63b, Polr1c, Yipf3, Tjap1, Zfp318, Cul9, Srf, Cul7, Mea1, Klhdc3, Ppp2r5d,
Pex6, Cnpy3, Pex39, Rpl7l1, Ccnd3, Gm20517, Bysl, Med20, Tomm6, Tomm6os, Frs3, Gm21981, Tfeb, Lrfn2, Kif6, Dazl, Plcl2, Tbc1d5, Satb1, ENSMUSG00000103753, Sgo1, Ebi3, Shd, Ubxn6, Hdgfl2,
Plin5, Sema6b, Fem1a, Uhrf1, Safb2, Safb, Rpl36, Nrtn, Dus3l, Mllt1, Clpp, Gtf2f1, ENSMUSG00000109739, Crb3, Slc25a23, Tnfsf9, Gm11110, Fbxl17, Rab31, Ppp4r1, Ralbp1, ENSMUSG00000117335, Ankrd12, Ndufv2, Ddx11,
Mtcl1, Gm49937, Lama1, L3mbtl4, Epb41l3, Akain1, ENSMUSG00000096988, Dlgap1, ENSMUSG00000097282, Myl12b, Lpin2, Gm49916, Smchd1, Spdya, Spdyaos, Wdr43, ENSMUSG00000117637, Alk, Dpy30, Yipf4, Ttc27, Crim1, ENSMUSG00000117648, Fez2, Eif2ak2,
Cebpzos, Qpct, Cdc42ep3, Gm17315, Hnrnpll, Dhx57, Morn2, Map4k3, ENSMUSG00000054957, Eml4, Mta3, Dync2li1, Gm49969, Abcg8, Ppm1b, 1110020A21Rik, Mcfd2, Stpg4, Msh2, Lhcgr, Nrxn1, ENSMUSG00000071033, ENSMUSG00000105477, Crem, Gm6225,
Zeb1, ENSMUSG00000063087, ENSMUSG00000103138, Kif5b, ENSMUSG00000117519, Epc1, Mir1893, Gm28529, Colec12, Rock1, Greb1l, Esco1, Snrpd1, Mib1, Rbbp8, Gm50069, Psma8, Taf4b, Kctd1, Cdh2, Trappc8, Nol4, Mapre2, Ino80c, Galnt1,
Gm7701, Slc39a6, Elp2, Mocos, Tpgs2, AW554918, Polr2d, Gm26533, Wdr33, Wdr36, Nrep, Gm10549, Pkd2l2, Wnt8a, Reep2, Etf1, Ctnna1, Sil1, Gm50149, Snhg4, Spata24, Gm50318, Ube2d2a, Psd2, Cystm1,
Ankhd1, Sra1, Slc35a4, Apbb3, Ndufa2, Ik, Dnd1, Hars1, Hars2, Taf7, Gm26672, Pcdhgc3, Arap3, Rnf14, ENSMUSG00000118193, Arhgap26, Gm15334, Nr3c1, Kctd16, Prelid2, Eif3j2, ENSMUSG00000093208, Mcc, A930012L18Rik, Gm4839,
Ccdc112, Ticam2, Lvrn, Tnfaip8, ENSMUSG00000086600, Hsd17b4, Prr16, Phax, Aldh7a1, Megf10, Adamts19, Chsy3, Rbm22, Cdx1, Ppargc1b, Arhgef37, Csnk1a1, Grpel2, 1500015A07Rik, Adrb2, Gm9949, Htr4, Fech, Nars1, Cidea,
B430212C06Rik, Ptpn2, Seh1l, Gm26910, Cep192, 4930549G23Rik, Tcf4, 4930503L19Rik, Stard6, Smad4, Gm32548, Elac1, Ska1, Mbd1, Acaa2, ENSMUSG00000088689, Gm23119, Lipg, Rpl17, Gm23301, Snord58b, Dym, Zbtb7c, Pias2, St8sia5,
ENSMUSG00000073532, Ark2n, ENSMUSG00000056682, Atp5f1a, Haus1, Adnp2, Rbfa, Naa12, Txnl4a, Slc66a2, Nfatc1, Zfp516, Ptgr3, Dipk1c, ENSMUSG00000089760, Cyb5a, Fbxo15, Timm21, Cbln2, Tesmin, Lrp5, Kmt5b, Unc93b1, ENSMUSG00000024869, Gm16312,
Nudt8, 4833408A19Rik, Gstp1, Cdk2ap2, Pitpnm1, Tbc1d10c, Ppp1ca, Gm50251, Gm50230, Rhod, A930001C03Rik, Pcx, Top6bl, Rbm4, Rbm14, Gm21992, Ccs, Ccdc87, Ctsf, Actn3, Zdhhc24, Peli3, Brms1, Rin1, Cd248,
Klc2, ENSMUSG00000117710, Pacs1, Eif1ad, Banf1, Ccdc85b, Efemp2, Cfl1, Snx32, Ovol1, ENSMUSG00000117861, Ap5b1, Znrd2, Gm50387, Syvn1, Mrpl49, Fau, Tm7sf2, Arl2, Ppp2r5b, Atg2a, Ehd1, Gm14963, Cdc42bpg, Men1,
Sf1, ENSMUSG00000079467, Nrxn2, Gm14965, ENSMUSG00000052188, Prdx5, Trmt112, Kcnk4, Gpr137, Bad, Plcb3, Ppp1r14b, Fkbp2, Vegfb, Naa40, ENSMUSG00000096774, Rtn3, Atl3, Slc3a2, Gm25855, ENSMUSG00000108414, Tmem179b, Bscl2, Ints5, Ganab,
Eml3, Rom1, Mta2, Asrgl1, ENSMUSG00000024658, Fth1, Myrf, Syt7, Lrrc10b, Ddb1, Tkfc, Slc15a3, Prpf19, Patl1, Psat1, ENSMUSG00000117699, Gcnt1, Ostf1, Nmrk1, Gda, Smc5, Tjp2, Vldlr, Rfx3, Glis3,
Ric1, A930007I19Rik, Prkg1, Sgms1, Rnls, Pcgf5, Tnks2, Fgfbp3, Btaf1, Marchf5, Cpeb3, Gm25268, Cep55, ENSMUSG00000069554, Fra10ac1, Noc3l, Hells, Tctn3, Entpd1, ENSMUSG00000097740, Tm9sf3, Zdhhc16, Exosc1, Morn4, Pi4k2a,
Avpi1, Zfyve27, Golga7b, R3hcc1l, Cnnm1, Gm47936, Got1, Cutc, Cox15, Chuk, Scd4, Scd1, Ndufb8, Sema4g, Mrpl43, Twnk, Lzts2, Kcnip2, Nolc1, Nfkb2, 4833438C02Rik, Sufu, Arl3, Sfxn2, Borcs7,
Cnnm2, Nt5c2, Neurl1a, Slk, Mir8090, ENSMUSG00000092966, Itprip, Sorcs3, Mxi1, Gm10197, Rbm20, Shoc2, Bbip1, Gpam, ENSMUSG00000118099, Zdhhc6, Vti1a, Tcf7l2, Casp7, Dclre1a, Nhlrc2, Ccdc186, Tdrd1, Gfra1, Eno4,
Cacul1, ENSMUSG00000092655, Nanos1, Prdx3, Grk5, Nmt2, Meig1, Cdnf, Msantd7, Hspa14, Frmd4a, ENSMUSG00000086430, Optn, Camk1d, Sec61a2, ENSMUSG00000085818, Upf2, Proser2, Gm23608, Atp5f1c, Kin, Sfmbt2, Gm13261, Mir669o, Mir466n,
Mir466g, Mir669m-2, Pfkfb3, Gm37975, Itga8, Gm37255, Cacnb2, ENSMUSG00000075525, Arl5b, Nsun6, Nebl, ENSMUSG00000086340, Mllt10, Otud1, Arhgap21, Gm13375, Enkur, Thnsl1, Gm13337, Acbd5, Yme1l1, Mastl, Spopl, Ehmt1, Dph7,
Pnpla7, Mrpl41, Nsmf, ENSMUSG00000092845, Rnf208, Ndor1, Tmem203, Tprn, Grin1, Uap1l1, Sapcd2, Entpd2, Abca2, Traf2, Camsap1, Nacc2, ENSMUSG00000087595, Tmem250, Qsox2, Gpsm1, Snapc4, Gm13563, Pmpca, Entr1, Inpp5e,
Med22, Rpl7a, Gm23969, Surf4, Stkld1, Rexo4, Rxra, Col5a1, ENSMUSG00000085766, Olfm1, Mrps2, Ralgds, Med27, Rapgef1, Coq4, Trub2, Slc27a4, Mir219a-2, Mir219b, Dync2i2, Set, Pkn3, Zdhhc12, Zer1, Tbc1d13,
Spout1, Kyat1, Phyhd1, Nup188, Dolk, Sh3glb2, Miga2, Ier5l, 1700001O22Rik, Ntmt1, Tor1b, Fnbp1, Fubp3, Abl1, Fibcd1, Nup214, ENSMUSG00000050592, Prrc2b, ENSMUSG00000094251, Pomt1, ENSMUSG00000086216, Uck1, Golga2, Swi5, Ciz1,
Eng, Fpgs, Stxbp1, Lrsam1, Rpl12, Zbtb34, Lmx1b, ENSMUSG00000052951, Mvb12b, Pbx3, Gapvd1, Fbxw2, Psmd5, Gsn, Morn5, Ndufa8, Mrrf, Rbm18, Gpr21, Dennd1a, Nek6, Gm44144, Nr6a1, Olfml2a, Wdr38
